Organism: Rattus norvegicus
Source: Alliance of Genome Resources disease annotations
Evidence codes: IEA electronic annotation

Associated genes (1):
- Dnali1 (dynein, axonemal, light intermediate chain 1): implicated via orthology, IEA based on DNALI1 (Hsa)

Disease: spermatogenic failure 83
A spermatogenic failure characterized by asthenozoospermia and multiple flagella morphological defects due to loss in the inner dynein arms that has material basis in homozygous mutation in the DNALI1 gene on chromosome 1p34.3.
Identifier: DOID:0070582
Synonyms: SPGF83
Parent terms: is a autosomal recessive disease; is a spermatogenic failure; is a Asthenozoospermia
